Autographa californica nucleopolyhedrovirus: curated Gene Ontology annotations
Source: UniProt-GOA
Evidence codes: EXP inferred from experiment; IDA direct assay; IMP mutant phenotype; IPI physical interaction; ISS sequence or structural similarity

DNA-templated viral transcription (biological process, GO:0039695)
- LEF-4 (mRNA capping enzyme LEF-4): involved in, IDA PMID:9733837
- P47 (DNA-directed RNA polymerase subunit p47): involved in, IDA PMID:9733837
- LEF-8 (Probable DNA-directed RNA polymerase catalytic subunit): involved in, IDA PMID:9733837
- LEF-5 (Late expression factor 5): involved in, IDA PMID:9770426
- LEF-9 (DNA-directed RNA polymerase subunit LEF-9): involved in, IDA PMID:9733837

actin-dependent intracellular transport of virus (biological process, GO:0075520)
- P61 (Protein P78/83): involved in, IDA PMID:17053146

exit of virus from host cell nucleus by nuclear egress (biological process, GO:0046802)
- Ac75 (Protein Ac75): involved in, IDA PMID:28968422
- VP80 (Capsid-associated protein VP80): involved in, IDA PMID:21450830

membrane fusion involved in viral entry into host cell (biological process, GO:0039663)
- GP64 (Major envelope glycoprotein): involved in, IDA PMID:26655244

negative regulation of apoptotic process (biological process, GO:0043066)
- P35 (Early 35 kDa protein): involved in, IMP PMID:1962198

nuclear capsid assembly (biological process, GO:0039708)
- ORF109 (Protein AC109): involved in, IMP PMID:19393701

regulation of viral transcription (biological process, GO:0046782)
- IE2 (E3 ubiquitin-protein ligase IE2): involved in, IDA PMID:8009830

symbiont entry into host cell (biological process, GO:0046718)
- GP64: involved in, IDA PMID:26655244

symbiont-mediated suppression of host RNAi-mediated antiviral immune response (biological process, GO:0140533)
- P35: involved in, IDA PMID:26018163

symbiont-mediated suppression of host apoptosis (biological process, GO:0033668)
- P35: involved in, IDA PMID:16081248

transport of viral material towards nucleus (biological process, GO:0075606)
- ORF109: involved in, IDA PMID:23049963

viral DNA genome replication (biological process, GO:0039693)
- LEF-11 (Late expression factor 11): involved in, IDA PMID:11861844
- LEF-2 (Primase-associated factor LEF-2): involved in, IDA PMID:20219928
- LEF-10 (Late expression factor 10): involved in, IDA PMID:27152613

viral budding from plasma membrane (biological process, GO:0046761)
- GP64: involved in, IDA PMID:9986796

viral capsid assembly (biological process, GO:0019069)
- PK1 (Serine/threonine-protein kinase 1): involved in, IDA PMID:23768784

viral genome replication (biological process, GO:0019079)
- LEF-3 (Late expression factor 3): involved in, IDA PMID:7972036
- LEF-1 (DNA primase): involved in, IDA PMID:7972036; involved in, IDA PMID:11836407
- POL (DNA polymerase): involved in, IDA PMID:7972036
- HELI (DNA replication helicase): involved in, IDA PMID:7972036
- LEF-2: involved in, IDA PMID:7972036
- IE1 (Trans-activating transcriptional regulatory protein): involved in, IDA PMID:7972036

ADP-ribose diphosphatase activity (molecular function, GO:0047631)
- P21290 (Protein ADP-ribose pyrophosphatase ORF38): enables, EXP PMID:17174373

DNA binding (molecular function, GO:0003677)
- LEF-1: enables, IDA PMID:11836407
- VP80: enables, IDA PMID:22090126

DNA-directed RNA polymerase activity (molecular function, GO:0003899)
- LEF-1: enables, IDA PMID:11836407

identical protein binding (molecular function, GO:0042802)
- GP64: enables, IPI with UniProtKB:P17501 PMID:18776902
- PH (Polyhedrin): enables, IPI with UniProtKB:P04871 PMID:19959989; enables, IPI with UniProtKB:P04871 PMID:20007786

methyltransferase cap1 activity (molecular function, GO:0004483)
- P41469 (Cap-specific mRNA (nucleoside-2'-O-)-methyltransferase): enables, EXP PMID:12610118

protein homodimerization activity (molecular function, GO:0042803)
- VP80: enables, IDA PMID:22090126

extracellular region (cellular component, GO:0005576)
- P74 (Per os infectivity factor 0): located in, EXP PMID:20007360

host cell cytoplasm (cellular component, GO:0030430)
- vUbi (viral Ubiquitin): located in, EXP PMID:29142135
- P24745 (Uncharacterized 38.0 kDa protein in P143-LEF5 intergenic region): located in, EXP PMID:16987976
- P6.9 (DNA-binding protein): located in, EXP PMID:22951830
- Ac76 (Protein Ac76): located in, EXP PMID:20484514
- LEF-4: located in, EXP PMID:9499802
- HE65 (Protein Early 65 kDa): located in, EXP PMID:22592260
- IE0 (Immediate-early protein IE-0): located in, EXP PMID:25173193; located in, EXP PMID:17626083
- P24 (Capsid protein p24): located in, EXP PMID:8423444
- pp34 (Polyhedral envelope-associated phosphoprotein): located in, IDA PMID:2109589
- P41679 (Protein AC124): located in, EXP PMID:25380680
- GP16 (Glycoprotein GP16): located in, EXP PMID:25113905; located in, EXP PMID:8517029
- P21290: located in, EXP PMID:17174373
- DA41 (Protein AC18): located in, EXP PMID:17573091
- P79 (Non-sulfated chondroitin lyase E66): located in, EXP PMID:9108103
- ME53 (Early 53 kDa protein): located in, EXP PMID:19457997; located in, EXP PMID:21775466
- DA26 (Protein E26): located in, EXP PMID:17169392; located in, EXP PMID:9448690
- LEF-2: located in, IDA PMID:20219928
- Ac66 (Protein Ac66): located in, EXP PMID:29142135
- P41667 (Protein ORF114): located in, EXP PMID:22739701
- P10 (Protein p10): located in, EXP PMID:14698669; located in, EXP PMID:3128641
- Ac132 (Protein Ac132): located in, IDA PMID:25142609
- P61: located in, IDA PMID:17053146
- Ac75: located in, IDA PMID:28968422; located in, EXP PMID:29212928
- DA18 (Early 18.5 kDa protein): located in, EXP PMID:16599181
- AC96 (Per os infectivity factor 4): located in, EXP PMID:19759145
- P33 (FAD-linked sulfhydryl oxidase): located in, EXP PMID:9882325
- ORF142 (Protein AC142): located in, IDA PMID:18045640
- P48 (p48 protein): located in, EXP PMID:18656219
- AC68 (Per os infectivity factor 6): located in, EXP PMID:22278232
- AC53 (Protein AC53): located in, EXP PMID:18851866
- ORF109: located in, IDA PMID:23049963

host cell endoplasmic reticulum (cellular component, GO:0044165)
- VCATH (Viral cathepsin): located in, EXP PMID:21289117

host cell endoplasmic reticulum lumen (cellular component, GO:0044166)
- CHIA (Chitinase): located in, EXP PMID:9811762; located in, EXP PMID:23302896

host cell nuclear inner membrane (cellular component, GO:0044201)
- DA26: located in, EXP PMID:9448690; located in, EXP PMID:17169392

host cell nuclear matrix (cellular component, GO:0044204)
- P6.9: located in, IDA PMID:3055664
- P39 (Major capsid protein): located in, IDA PMID:3055664
- PH: located in, IDA PMID:3055664

host cell nuclear membrane (cellular component, GO:0044200)
- Ac76: located in, IDA PMID:20484514

host cell nucleus (cellular component, GO:0042025)
- vUbi: located in, EXP PMID:29142135
- LEF-3: located in, EXP PMID:9683569; located in, EXP PMID:16103143; located in, EXP PMID:19073335
- IE2: located in, IDA PMID:11262179; located in, IDA PMID:8009830; located in, EXP PMID:11967334
- LEF-11: located in, EXP PMID:11514741
- P24745: located in, EXP PMID:16987976
- ORF101 (Protein C42): located in, IDA PMID:11711623
- Ac102 (Protein Ac102): located in, EXP PMID:22592260; located in, EXP PMID:29540600
- Ac76: located in, EXP PMID:20484514
- LEF-4: located in, EXP PMID:9499802
- IE0: located in, EXP PMID:22754648; located in, EXP PMID:17626083; located in, EXP PMID:25173193
- POL: located in, EXP PMID:25008932
- HELI: located in, EXP PMID:16103143
- P24: located in, EXP PMID:8423444
- pp34: located in, IDA PMID:2109589
- 39KD (Protein pp31): part of, IDA PMID:1433508; located in, EXP PMID:8806516
- P41679: located in, EXP PMID:25380680
- PE38 (Major immediate early protein): located in, IDA PMID:11262179; located in, EXP PMID:10400766; located in, EXP PMID:7636971
- P41707 (Protein AC150): located in, EXP PMID:15163737
- P21290: located in, EXP PMID:17174373
- DA41: located in, EXP PMID:17573091
- P79: located in, EXP PMID:9108103
- ME53: located in, EXP PMID:21775466; located in, EXP PMID:19457997
- P47: located in, EXP PMID:8474157
- DA26: located in, EXP PMID:17169392
- LEF-7 (Late expression factor 7): located in, EXP PMID:24027328
- P41703 (Protein AC145): located in, EXP PMID:15163737
- LEF-2: located in, IDA PMID:20219928
- Ac66: located in, EXP PMID:29142135
- P10: located in, EXP PMID:14698669; located in, EXP PMID:3128641
- Ac132: located in, IDA PMID:25142609
- P61: located in, IDA PMID:17053146
- Ac75: located in, IDA PMID:28968422; located in, EXP PMID:29212928
- CG30 (Zinc finger protein CG30): located in, ISS
- AC96: located in, EXP PMID:19759145
- AC81 (Protein AC81): located in, EXP PMID:27212683
- P33: located in, EXP PMID:9882325
- LEF-10: located in, IDA PMID:27152613
- PH: located in, EXP PMID:1962451
- ORF142: located in, IDA PMID:18045640
- P48: located in, EXP PMID:18656219
- P25 (Virus envelope protein E25): located in, EXP PMID:9108103
- VP80: located in, IDA PMID:22090126; located in, IDA PMID:21450830
- AC68: located in, EXP PMID:22278232
- AC53: located in, EXP PMID:18851866
- IE1: located in, EXP PMID:12186932
- ORF109: located in, IDA PMID:23049963
- Ac34 (Protein Ac34): located in, EXP PMID:27802336
- LEF-5: located in, EXP PMID:21601232

host cell plasma membrane (cellular component, GO:0020002)
- GP64: located in, IDA PMID:26655244; located in, EXP PMID:12743283
- ME53: located in, EXP PMID:21775466

nuclear viral factory (cellular component, GO:0039715)
- LEF-3: located in, IDA PMID:16780915
- HELI: located in, IDA PMID:16780915
- IE1: located in, IDA PMID:16780915

viral envelope (cellular component, GO:0019031)
- GP64: located in, IDA PMID:25142609
- P25: located in, IDA PMID:25142609

viral nucleocapsid (cellular component, GO:0019013)
- ORF142: located in, IDA PMID:18045640

virion component (cellular component, GO:0044423)
- AC54 (Protein AC54): located in, IDA PMID:9188569
- P39: located in, IDA PMID:25142609
- Ac132: located in, IDA PMID:25142609
- Ac75: located in, IDA PMID:28968422
- VP80: located in, IDA PMID:21450830

virion membrane (cellular component, GO:0055036)
- GP64: located in, EXP PMID:25142609
- P79: located in, EXP PMID:9108103
- P74: located in, EXP PMID:9400957
- AC96: located in, EXP PMID:19759145
- P25: located in, EXP PMID:9108103
- E56 (Per os infectivity factor 5): located in, EXP PMID:20444894; located in, EXP PMID:8599240
- P41672 (Per os infectivity factor 1): located in, EXP PMID:16306597
- E18 (Protein E18): located in, EXP PMID:8806491; located in, EXP PMID:20444894

virogenic stroma (cellular component, GO:0039720)
- 39KD: part of, IDA PMID:1433508
